Organism: Aspergillus nidulans FGSC A4
Source: Gene Ontology annotations
Aspect: cellular component
Evidence codes: IBA biological aspect of ancestor

Genes annotated directly (2):
- ANIA_11234 (dolichol phosphate-mannose biosynthesis regulatory protein): part of, IBA
- ANIA_06992 (dolichol-phosphate mannosyltransferase subunit 3): part of, IBA

GO term: dolichol-phosphate-mannose synthase complex
A protein complex that possesses dolichyl-phosphate beta-D-mannosyltransferase activity; contains a catalytic subunit, a regulatory subunit, and a third subunit that stabilizes the complex. In human and several other metazoa, the subunits are named DPM1, DPM2 and DPM3, respectively.
Identifier: GO:0033185
Synonyms: dolichyl-phosphate beta-D-mannosyltransferase complex; DPM synthase complex
Parent terms: is a mannosyltransferase complex
